# acquired metabolic disease

Organism: Homo sapiens
Source: Rat Genome Database disease ontology annotations
Further genes annotated only to more specific terms: 1864
Evidence codes: ISS sequence or structural similarity

A disease of metabolism that has material basis in enzyme deficiency or accumulation of enzymes or toxins which interfere with normal function due to an endocrine organ disease, organ malfunction, inadequate intake, dietary deficiency, or malabsorption.

Genes annotated directly (1):
- AGTRAP (angiotensin II receptor associated protein): ISS from MouseDO

Identifier: DOID:0060158
Parent terms: is a disease of metabolism
Child terms with annotated genes: mineral metabolism disease (339); metabolic acidosis (117); hyperprolactinemia (16); hyperuricemia (38); nutrition disease (1011); Reperfusion Injury (839); carotenemia (1)
